Organism: Homo sapiens
Source: DisGeNET, curated associations
Class: Finding

Associated genes (5):
- ABAT (4-aminobutyrate aminotransferase): score 0.30; CTD; 1 papers
- CHRNB2 (cholinergic receptor nicotinic beta 2 subunit): score 0.30; CTD; 1 papers
- PMP22 (peripheral myelin protein 22): score 0.30; CTD; 1 papers
- ATXN7 (ataxin 7): score 0.30; CTD; 1 papers
- TTPA (alpha tocopherol transfer protein): score 0.30; CTD; 1 papers

Disease: Bulbocavernousus Reflex Absent
UMLS: C0751469
